Gene list: 16104048-Table4
Species: Homo sapiens
Database: Harmonizome dataset GeneSigDB Published Gene Signatures
Study: PMID:16104048
Link: http://genesigdb.org/genesigdb/signaturedetail.jsp?signatureId=16104048-Table4
Set type: PubMedID
Association: gene-PubMedID associations by PubMedID of publication reporting gene signature
Measurement: association by data aggregation

Genes (25):
- MACROH2A1 (macroH2A.1 histone)
- CASP6 (caspase 6)
- KRT19 (keratin 19)
- LDHA (lactate dehydrogenase A)
- CRIP1 (cysteine rich protein 1)
- ILKAP (ILK associated serine/threonine phosphatase)
- BNIP3 (BCL2 interacting protein 3)
- ACVR2B (activin A receptor type 2B)
- TCEAL9 (transcription elongation factor A like 9)
- UPP1 (uridine phosphorylase 1)
- TRH (thyrotropin releasing hormone)
- FAM216A (family with sequence similarity 216 member A)
- H2AZ2 (H2A.Z variant histone 2)
- ZMYND8 (zinc finger MYND-type containing 8)
- DLGAP4 (DLG associated protein 4)
- CHRNA4 (cholinergic receptor nicotinic alpha 4 subunit)
- RCAN2 (regulator of calcineurin 2)
- PGK1 (phosphoglycerate kinase 1)
- CST3 (cystatin C)
- TPM1 (tropomyosin 1)
- ZFAND6 (zinc finger AN1-type containing 6)
- HNRNPA1 (heterogeneous nuclear ribonucleoprotein A1)
- ANXA2 (annexin A2)
- NPC2 (NPC intracellular cholesterol transporter 2)
- LDHB (lactate dehydrogenase B)
